# kinocilium

Organism: Canis lupus familiaris
Source: Gene Ontology annotations
Aspect: cellular component
Evidence codes: IBA biological aspect of ancestor; IEA electronic annotation

A nonmotile primary cilium that is found at the apical surface of auditory receptor cells. The kinocilium is surrounded by actin-based stereocilia.

Genes annotated directly (2):
- CDC14A (cell division cycle 14A): located in, IEA
- RSPH9 (radial spoke head component 9): located in, IEA

Genes annotated directly: is active in, IBA | located in, IEA (4):
- KNCN (kinocilin)
- STRC (stereocilin)
- GRXCR1 (glutaredoxin and cysteine rich domain containing 1)
- DCDC2 (doublecortin domain containing 2)

Further genes annotated to more specific terms (2):
IFT20, MKKS

Identifier: GO:0060091
Parent terms: is a neuron projection; is a 9+2 non-motile cilium; part of stereocilium bundle; part of organelle
Child terms with annotated genes: kinociliary basal body (3)
